Organism: Homo sapiens
Source: Harmonizome dataset TargetScan Predicted Nonconserved microRNA Targets
Set type: microRNA
Association: target gene-microRNA associations predicted using nonconserved miRNA seed sequences
Measurement: association by computational motif search

Genes (340):
SLCO2A1, NAT2, CBR1, CNTF, TAB3, PAPSS2, PCDH12, NDUFA6, ZNF230, GIMAP2, TCP11L1, C1orf115, NUSAP1, ZFYVE21, B4GALT6, C1QTNF3, TIPRL, SRD5A2, PSMB5, PIP4K2C, SLITRK6, LCE2C, KITLG, GART, KIDINS220,
PPM1K, TMEM209, SPATA6, CCDC152, CCDC50, CADPS2, SNRPA1, CAV3, CHAC2, BRCA2, TTLL1, FAM135A, ZNF41, RCBTB2, PSG8, IDH3A, IFT22, ZNF572, ZNF415, PCMTD2, ENKUR, SLC71A1, BZW2, CXCL13, UBXN2A,
GABRR1, TAT, ZNF527, CCNG2, ODF2L, SIPA1L2, NOL10, ZBTB1, HLTF, NLN, GRK3, MRPL42, PSMC2, BOLA1, DENND10, ZNF275, LAMC2, LOX, SEPSECS, GASK1A, RNF41, PATE4, ZNF518A, TLK1, FILIP1L,
LRRC3, MARK1, KRABD5, CLEC16A, ZNF136, SIGMAR1, LILRB5, TPH2, PLK4, EMCN, SVEP1, NARS1, SAMD12, PIGX, DIRAS2, ZDHHC13, ALG13, SAFB2, CNBP, KLC4, PCDH15, TMEM202, ZDHHC22, CHRNA3, TOM1L1,
STX17, PARP14, PARS2, GABRG2, NT5M, DDX6, CEP57, VEGFC, ELOC, HMG20B, TXNRD3, CIBAR1, PNN, BKGD, NUDT16, TMTC3, KRTAP3-1, CD164, RPS16, SLC6A2, NR2C2, PVR, TIMD4, MYOZ2, TMEM167A,
GREM2, PRMT6, NKAIN2, EAF1, STXBP4, PDE4DIP, SPECC1L, TNFSF10, TRPV1, GDAP1, CDK17, SLC66A3, RERG, USP8, JADE3, ADAM9, FADS1, RPL22, DAND5, DDIT4, YEATS2, ARHGAP29, RAD50, PRKAR2B, PTHLH,
TSC22D1, IREB2, CCR1, ADGRF2P, GRPEL1, RABGAP1L, EPHA3, SLC1A4, PLCB4, KIAA1143, COPS2, ZDHHC23, ZNF384, POLA1, RPS23, SLC41A2, IFNA7, GALNT13, PEBP1, CA8, POU2F1, CCSER1, ORC2, KRT222, DNALI1,
ALKBH1, UTS2B, DRAM1, IFNA16, TTYH2, SYNC, FNIP2, MID1, FBXO48, KDSR, ROBO2, PWWP2A, ZNF823, SLITRK3, IL33R, SH3D19, PIK3CD, TIAL1, ZNF426, SVBP, SP100, KAT6A, GPRIN3, BRINP1, SLC35D3,
DSG1, TIGIT, CEP152, CHRDL1, IFNA10, KLHL23, IFNA17, DICER1, IFNA4, LDAH, SNRPF, TBC1D23, ZIM3, ATP2A2, GUCY1A1, TMPO, OXCT1, FN1, CRIPT, LARP6, PHOSPHO2-KLHL23, COQ10B, PKIB, SLC40A1, ZRANB2,
MBL2, IFNA14, MXRA5, NKX3-1, ARCN1, MRPL45, PRICKLE2, AGMAT, KCNA6, LOC554223, PACC1, ETV1, SP6, AASDHPPT, NUP107, SLFN5, ECHDC1, CPM, TMED7-TICAM2, ZSCAN23, ZNF124, TFPI2, TICAM2, CFAP44, ZNF266,
THBS1, CNOT8, ADCY1, RPH3AL, ARF1, THPO, GPC6, ZBTB14, MAGI3, DENND5A, TNFAIP1, GDAP1L1, MSANTD2, PPIP5K2, PDGFD, TRAPPC3, KAT7, METTL14, NR2C1, F9, PCYOX1, ATAT1, SYNM, TIMMDC1, POFUT4,
TEX15, CXCL6, FBN2, CHML, DIO2, ZNF419, XPO7, COG6, MCF2L2, HTR7, RUSC1, SUV39H2, TRDMT1, TMEM174, MAGT1, ESYT1, ADPRHL1, MAPK6, C16orf54, RALA, AK3, SMPX, LRRC3B, SAMD10, TYW5,
CDC23, LPL, CACUL1, FGA, TRIM6, CCPG1, EDAR, HDGF, CRKL, MAPRE2, CWC15, SLAMF8, ABRAXAS2, PLD1, NBN, FUNDC2, FZD8, GOLGA6D, GCNT4, VCF2, RIPPLY3, GJA3, NIPSNAP2, MRPS23, SDC1,
TYMS, MTCH2, PPM1D, RUNX2, CA10, SLC25A20, CXCL9, SLC25A27, RPS6KC1, GTF2IRD2B, GRSF1, FETUB, NRBF2, RRAGD, EPB41L2

Gene set: hsa-miR-3174
Link: http://www.targetscan.org/cgi-bin/targetscan/vert_70/targetscan.cgi?mirg=hsa-miR-3174
